microRNA set: GO0010642 negative regulation of platelet derived growth factor receptor signaling pathway
Species: Mus musculus
Database: miEAA, miRWalk GO mature

microRNAs (3):
mmu-miR-17-5p, mmu-miR-362-5p, mmu-miR-425-5p
